Organism: Danio rerio
Source: FishEnrichr library GO Biological Process 2018
Set type: genes annotated to a Gene Ontology biological process

Genes (14):
npr2, nppa, tbx20, npr1a, dipk2ab, prdm16, dipk2aa, npr3, ndrg4, cav1, nppb, myl7, smarca4a, nkx2

Gene list: cardiac muscle cell proliferation (GO:0060038)
